Transcription factor: ZNF300 (zinc finger protein 300)
Species: Homo sapiens
Database: ChEA3 tissue library, endocrine glands
Content: genes co-expressed with the factor in samples of this tissue

Co-expressed genes (300):
PPP1R15A, KYAT1, TET3, RNF114, WDR49, RLF, MXD1, RASAL2, MEX3C, MYSM1, M6PR, ATG14, NEU1, ODC1, PPT1, MAP3K19, ZNF35, RP11-14I17.1, ZFYVE1, OVGP1, RPL12P24, ERF, CHRM4, ARL5B, HEXB,
LAMP2, RP11-767N6.2, AKAP17BP, ADAM20, ELL, ZNF878, CCDC17, GLA, ADAM11, MIA, GPBP1L1, SEC61A2, NEMP1, HMGB1P14, NUP58, ARL8B, TFAP2E, ATP6V0D1, MARK2P17, LSMEM1, LINGO3, PPM1AP1, ZNF441, TCF24, KHDC4,
TEX10, ZNF207, RBM24, TMEM38B, GEM, ZNF317, QSOX2, CTD-2540L5.9, MTND4P32, SLC7A5P2, TAF9, RBM27, AC006539.3, PEA15, WNT16, NUFIP2, RP11-392O18.2, PLD6, FUBP1, MARK2P8, ZNF473, KPNA4, WDR26, GPC5, CELF1,
ZBTB11, AOC2, RNF185, MTND5P26, ADNP2, PDC, CLCF1, RP11-456P18.2, ATP6V0E1, RP11-393I2.2, OSTM1, LZTFL1, ARL13B, PUM1, LY96, ILRUN, RPL21P121, TMBIM6, CTD-2410N18.5, POU4F3, DDX6, RRN3, ADCY10, ZNF654, SLC3A2,
TRHR, IFRD1, RPL7AP65, AP5Z1, DLX2, POU5F1P4, HECTD2, GHC-602D8.2, TSC1, RRAGD, HRH1, SNX8, RP11-18B3.3, PNRC2, ALKBH1, SOCS4, SHOX2, SLC23A1, CCNT1, CCNT2, ZNF887P, C4orf46, MAP7D2, LIN54, CTD-2114J12.1,
DPPA2P2, ZFYVE26, POU2F1, GAPVD1, XRCC3, RBM15, DMRTA1, PPM1D, DOHH, CCDC83, CLK3P2, C2orf66, MEP1B, RAB8B, MCM7, CLDN19, FREY1, LRRC66, CBL, AC004980.10, GBA1, RAD18, LCORL, SRP72P2, CTD-2561J22.2,
UBXN7, USP36, SLC35A2, CBX5P1, UBR4, KRT18P4, PLEKHF2, ZNF670, RCOR1, AC004980.7, CDK2, RP4-814D15.1, CHD1, SIRT1, CD164, RP11-45M22.4, GALR2, NFYA, B3GNT5, ZNF433, PPP2R2A, GATAD2B, CD300LB, PAXBP1, POFUT2,
C5orf34, LGALS8, LYPD1, HNRNPK, DNA2, PSORS1C1, TAF5, TUFT1, VCPKMT, RP11-753G20.2, AC004951.5, TRPM7, VGF, BRAF, XKR6, SFPQ, ATAD2, ATP6V1B2, MIPEPP1, LAMP1, CDH24, NUTM2E, POLR3D, ADAM21, PSEN1,
LHX4, YES1, RELT, TRMT61A, PROCA1, REC114, COX6A1P2, ZNF292, TBC1D22B, GPR3, ASH1L, SPATA31F1, IQCJ, CBARP, RP11-417N10.3, THAP12P3, REM2, RP11-1070B7.3, SLC7A5P1, FBXW7, HASPIN, ZBTB34, OR2L13, GNRH1, MTATP6P19,
CNTRL, TAF2, ZNF367, CABLES2, CAVIN1, FERMT2, MEX3D, SKIL, ELK1, KDM5C, RP11-468O2.1, SBNO1, OR2W6P, RP11-737O24.3, MED13, SRFBP1, SCYL2, RP11-18B3.2, BTBD1, GNL2, AGFG1, CSAG1, ZNF322P1, ZNF695, DIAPH3,
MAGEA2, SNAPC1, E2F1, GAS2L3, RP11-1070B7.2, KLHL26, YTHDF2, CTBP2P8, NPTN, E2F3, SET, OR2L1P, MTCYBP32, CH507-236L23.2, CH507-338C24.2, MTPN, DVL2, EAF1, ZNF324, PEX13, RP1-232L22__A.1, PNP, USPL1, ZNF787, SGPP1,
SLC19A2, TMPRSS15, ZSCAN20, ZNF844, ZNF146, SCML1, KCTD7, AMH, LATS2, EIF5, RP11-575G13.2, SNX32, TNPO2, GPRC5C, OGFOD1P1, UFM1, NFKBIB, RP11-309L24.4, AC011290.5, TAS2R9, RALGAPA1P1, CREBRF, NPM1P26, HNRNPC, HES4
